Organism: Rattus norvegicus
Source: Gene Ontology annotations
Aspect: biological process
Evidence codes: IBA biological aspect of ancestor; IEA electronic annotation; ISO sequence orthology; ISS sequence or structural similarity

Genes annotated directly (7):
- Hacd4 (3-hydroxyacyl-CoA dehydratase 4): involved in, ISO
- Hacd2 (3-hydroxyacyl-CoA dehydratase 2): involved in, ISO
- Elovl6: acts upstream of or within, ISO
- Abcd1 (ATP binding cassette subfamily D member 1): involved in, ISS; ISO
- Hacd1 (3-hydroxyacyl-CoA dehydratase 1): involved in, ISO
- Hacd3 (3-hydroxyacyl-CoA dehydratase 3): involved in, IBA; IEA; ISO
- Tecr (trans-2,3-enoyl-CoA reductase): involved in, ISS; IEA; ISO

Further genes annotated to more specific terms (7):
Elovl1, Hsd17b12, Elovl3, Elovl2, Elovl5, Elovl7, Elovl4

GO term: fatty acid elongation
The elongation of a fatty acid chain by the sequential addition of two-carbon units.
Identifier: GO:0030497
Parent terms: is a fatty acid biosynthetic process
Child terms with annotated genes: fatty acid elongation, saturated fatty acid (8); fatty acid elongation, unsaturated fatty acid (7)
